# positive regulation of autophagy

Organism: Candidozyma auris
Source: Gene Ontology annotations
Aspect: biological process
Evidence codes: IEA electronic annotation

Any process that activates, maintains or increases the rate of autophagy. Autophagy is the process in which cells digest parts of their own cytoplasm.

Genes annotated directly: acts upstream of or within, IEA (4):
CJI97_002104, B9J08_003589, B9J08_005412, B9J08_005458

Further genes annotated to more specific terms (1):
- B9J08_001611

Identifier: GO:0010508
Parent terms: is a positive regulation of catabolic process; is a regulation of autophagy
Regulates: positively regulates autophagy
Child terms with annotated genes: positive regulation of macroautophagy (1)
